Organism: Homo sapiens
Source: ChEA3 tissue library, fibroblast
Content: genes co-expressed with the factor in samples of this tissue

Co-expressed genes (300):
CEACAM22P, PRSS40A, ARID5B, CTD-2325A15.3, CFAP97D1, RP11-487I5.4, PTPN7, IKZF3, TCF23, NLRP12, MDS2, TMEM105, SEC14L4, AC156455.2, ZNF169, NYAP2, RP11-466F5.6, RP11-583F2.1, C2orf81, ANKRD45, LILRB1, DNAAF1, NOS2P3, TASL, MEFV,
IL23R, SLC48A1, GGT6, LYL1, RP1L1, CLEC7A, RP11-307A17.2, SLC30A2, IYD, CTC-281F24.3, HYAL4, RSPH10B2, RSPH10B, PRRG4, RP11-74M13.4, MYO1F, TNFSF14, MAP4K1, CLEC4C, SLC47A2, TRA2A, THUMPD3P1, CCL22, ZSCAN22, DUOX1,
CTB-134H23.3, CR1, CHRM5, TERB1, PDE6A, WNT9B, SIDT1, FAM47E, SFTPB, ADGRG2, SLFN12L, VWA5B1, ARL11, CYP2B7P, RP11-382D8.5, SLC14A2, RP11-809N15.3, YWHAQP5, BCO2, TRPM6, TRIM58, KCNE1, MZB1, LYPLA2P2, CTCFL,
AL365202.1, DMBT1L1, CTTN, TOR1AIP2, CDH17, CD300LG, WBP2NL, VAV1, CHP1, EYS, STMND1, MRLN, DNAJC22, PLA2G2D, RAP2B, CAPZA1, NLRP11, AC010287.1, DIRAS2, FNIP1, SYTL1, PRR19, GYG2P1, LRMDA, RP11-231P20.2,
SPN, CD22, LILRA6, AC110926.4, PPP1CB, ZNF345, PINLYP, CTD-2547L16.3, RP11-153M7.3, ZNF396, CFAP221, APOC1P1, AGXT, ACER1, GRM7, FAM153B, FUT6, TNFRSF9, SLIRP-OT1, FBXW10, HRH4, TAS2R4, C4BPB, HAMP, CFAP107,
SERPINA10, HSCB, FCAR, TSLIG3C, SIGLEC10, GTSF1, UBE2Q2P2, G6PC1, ZNF662, BNIP3P28, KCNC2, GLRXP3, TCERG1L, RENBP, ZNF556, LY9, CABP4, PRXL2C, MKRN9P, ZDHHC8BP, C17orf75, TBC1D27P, CCDC88B, NCMAP, RP11-551L14.4,
FABP2, AL353898.1, RP5-1000K24.2, IARS2P1, SLC13A5, FAM227A, CSNK1A1, CNP, GP2, SPATA6L, RP11-169L17.3, ZNF665, AK9, TMEM52B, ANKLE1, CSTL1, CYP4F8, HTRA4, SLC23A3, AC007325.1, RP11-64K7.1, RP11-614F17.1, BICC1, DMC1, ATP1A4,
DGKB, BRDT, C9orf85, MYLK3, RP6-127F18.2, PSPN, IGHVII-30-43, ZP3, RP11-339B9.1, CRTAM, RP11-484L7.2, RP13-198D9.4, TMC8, ESR2, CA6, KHDC1L, ITGA2B, VSIG1, KCNA7, ATP1B4, PLEKHD1, SMPD3, AC016712.1, CACNG8, GIPR,
ATP8A2P2, RP11-288E14.2, CYP1A2, PCDHGA8, WHAMMP3, ZIM3, ZG16, PRR23C, TLCD3B, FAM221A, TTYH1, SGSM1, MYCBPAP, NT5CP2, ZNF713, HSPE1P10, RPH3A, RPL32P26, SLC26A8, LINC03042, NAIP, RASGRP4, RNF125, DNAJC3, GMFG,
RP11-85G20.2, EEF1GP1, COL28A1, EIF5AP2, TRPM8, KIR3DX1, NR1I3, ATP6V0D2, ABCA17P, TRIM73, CACUL1, ZNF620, LINC02898, WDR97, ARHGAP15, CACNB4, HRG, CCDC142, SULT2A1, PRR4, ZNF674, CRBN, LPO, SPCS2P4, CAGE1,
BCL2L15, DPYSL2, CNOT9, WDR93, ERO1A, CD300LD, AKR1B15, MTCO1P25, TMEM33, SLC36A2, SCML4, SLC47A1, E2F6P3, LILRB5, NIM1K, ACSM2A, AC093106.4, OTUD6A, BLNK, ANKRD36, SACK1F, NOS1, ANXA13, ZNF793, TBL1XR1,
GIMAP2, CIROZ, HSP90AA6P, HPSE, KCNJ14, TMEM41B, RP11-678D18.1, FTLP2, OR4A14P, HTR3B, ZNF785, ZNG1A, FAM9B, RP11-586D19.1, LAT, EIF2S3, FER1L5, CARD14, INGX, HSH2D, SDR42E1, PLA2G4E, ODCP, CHP2, CD84

Transcription factor: ZNF16 (zinc finger protein 16)
